negative regulation of B cell apoptotic process
Rattus norvegicus, Gene Ontology annotations

Any process that stops, prevents, or reduces the frequency, rate, or extent of B cell apoptotic process.

Identifier: GO:0002903
Synonyms: down regulation of B cell apoptosis; down-regulation of B cell apoptosis; downregulation of B cell apoptosis
Parent terms: is a regulation of B cell apoptotic process; is a negative regulation of lymphocyte apoptotic process
Regulates: negatively regulates B cell apoptotic process
Child terms with annotated genes: negative regulation of mature B cell apoptotic process (5)
Aspect: biological process
Evidence codes: IEA electronic annotation; ISO sequence orthology; ISS sequence or structural similarity

Genes annotated directly (4):
- Aurkb (aurora kinase B): involved in, ISS; IEA; ISO
- Foxp1 (forkhead box P1): involved in, IEA; ISO
- Irs2 (insulin receptor substrate 2): involved in, IEA; ISO
- Noc2l (NOC2-like nucleolar associated transcriptional repressor): involved in, IEA; ISO

Genes annotated directly: acts upstream of or within, ISO (14):
- Mir363 (microRNA 363)
- Mir93 (microRNA 93)
- Mir92a2 (microRNA 92a-2)
- Mir106a (microRNA 106a)
- Mir106b (microRNA 106b)
- Mir92a1 (microRNA 92a-1)
- Mir17 (microRNA 17)
- Il2 (interleukin 2)
- Hsh2d (hematopoietic SH2 domain containing)
- Mir20b (microRNA 20b)
- Mir19b2 (microRNA 19b-2)
- Slc39a10 (solute carrier family 39 member 10)
- Ormdl3 (ORMDL sphingolipid biosynthesis regulator 3)
- Mir19b1 (microRNA 19b-1)

Further genes annotated to more specific terms (5):
Ada Cd74 Mif Bcl10 Cd44
